Organism: Arabidopsis thaliana
Source: Gene Ontology annotations
Aspect: biological process
Evidence codes: IBA biological aspect of ancestor; IDA direct assay

Genes annotated directly (2):
- AT5G44630 (Terpenoid cyclases/Protein prenyltransferases superfamily protein): acts upstream of or within, IDA PMID:15918888 | involved in, IBA
- TPS21 (terpene synthase 21): acts upstream of or within, IDA PMID:15918888 | involved in, IBA

Genes annotated directly: involved in, IBA (21):
- AT1G31950 (Terpenoid cyclases/Protein prenyltransferases superfamily protein)
- AT1G33750 (Terpenoid cyclases/Protein prenyltransferases superfamily protein)
- AT1G48800 (Terpenoid cyclases/Protein prenyltransferases superfamily protein)
- AT1G48820 (Terpenoid cyclases/Protein prenyltransferases superfamily protein)
- AT1G66020 (Terpenoid cyclases/Protein prenyltransferases superfamily protein)
- AT1G70080 (Terpenoid cyclases/Protein prenyltransferases superfamily protein)
- AT2G23230 (Terpenoid cyclases/Protein prenyltransferases superfamily protein)
- AT3G14490 (Terpenoid cyclases/Protein prenyltransferases superfamily protein)
- AT3G14520 (Terpenoid cyclases/Protein prenyltransferases superfamily protein)
- AT3G14540 (Terpenoid cyclases/Protein prenyltransferases superfamily protein)
- AT3G29110 (Terpenoid cyclases/Protein prenyltransferases superfamily protein)
- AT3G29190 (Terpenoid cyclases/Protein prenyltransferases superfamily protein)
- AT3G29410 (Terpenoid cyclases/Protein prenyltransferases superfamily protein)
- AT3G32030 (Terpenoid cyclases/Protein prenyltransferases superfamily protein)
- AT4G20200 (Terpenoid cyclases/Protein prenyltransferases superfamily protein)
- AT4G20210 (Terpenoid cyclases/Protein prenyltransferases superfamily protein)
- AT4G20230 (terpenoid synthase superfamily protein)
- AT5G48110 (Terpenoid cyclases/Protein prenyltransferases superfamily protein)
- TPS12 (terpenoid synthase 12)
- TPS13 (terpenoid synthase 13)
- TS1 (terpene synthase 1)

GO term: sesquiterpene biosynthetic process
The chemical reactions and pathways resulting in the formation of sesquiterpenes, any of a class of terpenes of the formula C15H24 or a derivative of such a terpene.
Identifier: GO:0051762
Parent terms: is a terpene biosynthetic process; is a sesquiterpene metabolic process
